GO0008637 apoptotic mitochondrial changes
Homo sapiens, miEAA, miRWalk GO mature

microRNAs (56):
- hsa-let-7a-5p
- hsa-let-7b-5p
- hsa-let-7c-5p
- hsa-let-7g-5p
- hsa-miR-1-3p
- hsa-miR-106b-5p
- hsa-miR-10b-5p
- hsa-miR-122-5p
- hsa-miR-1226-3p
- hsa-miR-124-3p
- hsa-miR-125a-5p
- hsa-miR-125b-5p
- hsa-miR-1296-5p
- hsa-miR-133a-3p
- hsa-miR-140-3p
- hsa-miR-143-3p
- hsa-miR-148b-3p
- hsa-miR-149-3p
- hsa-miR-149-5p
- hsa-miR-155-5p
- hsa-miR-15b-5p
- hsa-miR-16-5p
- hsa-miR-185-5p
- hsa-miR-192-5p
- hsa-miR-193b-3p
- hsa-miR-21-5p
- hsa-miR-215-5p
- hsa-miR-23b-3p
- hsa-miR-24-3p
- hsa-miR-26b-5p
- hsa-miR-296-3p
- hsa-miR-296-5p
- hsa-miR-302a-3p
- hsa-miR-302b-3p
- hsa-miR-302c-3p
- hsa-miR-302d-3p
- hsa-miR-30a-5p
- hsa-miR-320a-3p
- hsa-miR-324-5p
- hsa-miR-331-3p
- hsa-miR-34a-5p
- hsa-miR-365a-3p
- hsa-miR-375-3p
- hsa-miR-423-3p
- hsa-miR-423-5p
- hsa-miR-451a
- hsa-miR-455-3p
- hsa-miR-484
- hsa-mir-491
- hsa-miR-491-5p
- hsa-miR-504-5p
- hsa-miR-615-3p
- hsa-miR-7-5p
- hsa-miR-92a-3p
- hsa-miR-92b-3p
- hsa-miR-98-5p
